Organism: Mus musculus
Source: miEAA, miRTarBase mature

microRNAs (18):
- mmu-miR-297b-3p
- mmu-miR-669m-3p
- mmu-miR-15a-5p
- mmu-miR-495-3p
- mmu-miR-19b-3p
- mmu-miR-466a-3p
- mmu-miR-466e-3p
- mmu-miR-466n-3p
- mmu-miR-7b-5p
- mmu-miR-34b-5p
- mmu-miR-136-5p
- mmu-miR-466d-3p
- mmu-miR-425-5p
- mmu-miR-582-5p
- mmu-miR-1192
- mmu-miR-223-3p
- mmu-miR-466l-3p
- mmu-miR-467g

microRNA set: Camsap2
